Organism: Homo sapiens
Source: Harmonizome dataset TISSUES Text-mining Tissue Protein Expression Evidence Scores (part 2 of 2)
Set type: tissue
Association: protein-tissue associations from automated text-mining of biomedical literature
Measurement: association by text-mining

Genes, continued:
SPTLC1, SC5D, HSPA9, CNTD1, ZNF208, KDM5C, BLK, BCL2, TCF3, FSCN2, PGC, STX8, PCSK7, SERPIND1, GZMM, DPP7, UBA3, PRKAG3, PARK7, DCAF1, FRG2, FAM170A, PRDM15, S100A8, PXDN,
XAF1, RPS10, CCN4, PHF12, MIF, MRC2, OSM, SLC16A2, ZMYM2, ZNF271P, BCAT2, B4GALNT2, IGFBP4, KPNA1, DAND5, FZD3, MAFB, ARID2, IGLV5-48, USH2A, GGA3, GART, CCL20, PRUNE1, ITGAL,
UBE2C, AGR3, KRT77, EIF5, VPS28, PTGIS, ZFP69, TIMM10B, ZNF257, ZBTB4, MYOCD, NXT1, SH3TC2, TAMALIN, PATE1, GDF11, BCAN, GP2, ROM1, MNT, ZSCAN4, RPL35, PEPD, WNT10A, SUPT5H,
APOH, VDAC1, MRTFB, HIC2, MEF2D, CTSA, POLL, BDKRB1, GJC2, ZXDB, PHF5A, GSTM2, NXF5, DCLRE1A, PDGFRA, PLA2G2D, SLK, FZD6, ARHGEF16, DNMT3L, CPEB2, GPR148, OMG, RPL35A, PALS1,
EDC4, ZNF664, STS, TM4SF18, LGALS3, RNF113A, STAT5B, HNRNPK, MPL, ENY2, BEND2, LCT, C5AR1, ADAMTS1, EXTL1, ZFAND2A, EPHB4, ZNF438, NR0B1, JADE3, HAT1, PPP1CA, SHF, ZDHHC17, LAP3,
ZNF84, ZNF649, RNF133, RUNX3, GTSF1, C9orf72, CDH19, CDY1B, MTDH, SPATA21, DHH, CA4, EPAS1, HIF3A, ZNF627, ZNF12, CDK2, STIM1, CAMK2G, HAS3, CCK, DHFR, IL15, SAE1, AGT,
TKT, ZNF160, TRIM33, RAP1GAP, PLOD1, DGKG, PBX3, HCRT, IMPACT, CCDC27, ALDH18A1, GSE1, KCNK2, BIN2, FOXP3, PRMT5, LYVE1, ZNF580, NHLRC1, POU5F1, ZMYM4, DNM1, TBXA2R, MMUT, MVB12B,
KRT15, ZNF317, SEC23A, FA2H, KCNK1, ZNF394, PNOC, CCL4, ZSWIM1, MYD88, ATCAY, CHSY1, PLIN3, GSTM1, ARFGAP2, ERBB4, SUMO2, UNKL, MKI67, CEP43, AIFM1, EPHA3, MRPL43, NOTCH2NLA, WNK4,
TRIM44, DCT, KLF8, POLG, ARSB, RNF216, TDP1, PRDM4, STRADA, PEX1, VPS18, UTP23, ACAP3, CEBPZ, APLNR, SIM2, REXO2, PEG10, DACT3, LEO1, EPHB2, LIN28B, ZNF606, DSC3, ZNF296,
CHGA, ERLIN2, KATNA1, ZCCHC24, ZNF418, SUPT20H, CUTA, RNF151, ZNF449, RRAD, ALX3, RPS6KA3, GLA, PLEKHN1, TXNL4B, DCP1A, FAS, L3MBTL2, MATN4, DIO2, BRCA2, SRSF2, MICAL2, MT1E, RIGI,
SCN9A, KMT2E, JAG2, OVOL2, RNF125, AP4M1, FNBP1L, ABCC6, POLR2H, RASA3, RHOQ, ADAR, HOXB7, PFAS, FZD8, NEFM, ADAMTS9, E2F6, SLURP1, CFH, C1S, C12orf57, METAP2, CEBPB, IFT88,
GPR15, CIRBP, RHO, FCGR1A, CSRP1, BMAL1, URB2, ZC3H18, GALNT5, TRIM43, DERL1, NDUFA5, PCOLCE, CRABP2, U2AF2, PALLD, ANG, ID3, TRIM67, POLR2A, RNF122, ZFC3H1, SCAND2P, EGLN1, CRX,
SERPINA4, MYBPH, RNF169, CFTR, NPTX2, FSTL1, CLCA1, PLIN2, LCORL, SRPX2, ATG7, MYBPC3, TRPA1, TMEM161B, OGA, DTX3, RASAL1, SPP2, ADSS2, KLHL15, AP4B1, DSPP, RAD23A, BOC, QRSL1,
GP1BA, USP44, MYL6B, VPS11, HES5, CLDN7, SDHB, ABCC8, SFN, LPP, CA8, L3MBTL4, FADD, ANK3, SLC12A2, WFIKKN2, SLC27A4, IL31RA, KCNJ13, HPGDS, CNTLN, CCR1, TACR2, MTUS1, F2RL1,
TRMT2A, PDGFA, ZFAND6, DYNC2I1, TRIM66, ARIH2, NAIP, PTGDR, ZMPSTE24, TGM2, KCNMA1, PAX5, PIK3CB, RPS2, ZFPL1, CAPN7, HBP1, IKZF2, HSF2, LAMP2, USP3, NXF1, ADAM10, ANKMY2, SOWAHA,
TNS3, CHRNB1, PEX7, H6PD, TJP1, EML1, ALS2, ZNF335, ODF1, SKOR1, RBBP9, DST, DHCR7, SOX4, HBD, MEX3C, ACTN1, FNDC5, SELENOS, ZNF433, NR4A1, ILF2, GYPE, APC2, SLC14A1,
TST, ANXA2, BLOC1S6, KIF22, FBXO11, CLPX, ANKRD11, GABBR1, MS4A2, BANF1, CDK7, TRIM2, OR10K2, NADK, BTBD8, FZD2, ZNF827, ZNF641, RSPO3, RHOB, KDM6A, SEMA5B, EFNA2, PEX6, THBS3,
ZFP30, SOX8, DUX4L6, NEIL2, THUMPD1, EPHB1, BIRC3, ECEL1, CAB39, DAB2, RGS17, SREBF1, CD151, HTT, ATP6V0C, MTA2, CENPC, DISP1, KIF26B, ZNF383, ARG2, RER1, SHD, NKX3-2, SLC12A4,
IRX3, PYCR1, ZNF213, PHF2, SNRNP70, FBXL20, CBLIF, ADK, XAGE2, ZNF136, RHEB, ENPP4, EZH2, CALR, PNMT, SLC5A7, RAB3D, LCN2, RPA1, GRM5, TNFSF10, IRF7, PPA1, RFC5, GPAA1,
DNMT3A, PNLIP, SFTPC, CCL8, RASD1, FEN1, SNX10, TRIM49, SIX5, CLINT1, BRD4, GLMN, CTDSP2, CCNH, NT5C, ATXN7L3, PFKL, SUMO3, KRT1, CA1, SSRP1, CDH11, ZNF157, RGL2, CTBS,
GPRASP3, CD86, CEBPD, APEH, ATP2A3, HNRNPA1, IL2RA, WDR35, FAM151B, TG, MIS18A, RNF130, TEX13A, SCG2, ZCWPW1, LENG9, IKZF3, CLDN1, NEIL3, ADRA1D, CXXC1, RNF186, MMP28, SPR, SMARCD2,
DACH1, MOCS2, TRIM62, DLX1, RECQL4, ZDHHC8, FKBP8, GNA15, HYAL2, CCNB1IP1, KDM2B, RBM5, SRL, CSN3, SBDS, CIB1, CXCL10, GRM1, ELK3, PPP3R1, AGTR2, AKAP8, PINK1, SLC9A6, PRSS30P,
DNAJB6, MAU2, PCDH18, DNAJC22, ADAM22, IGLV6-57, MT4, INTS5, MSH4, UQCRB, TGM6, RUVBL2, HOXC13, POMT2, KDELR1, NAA11, EEF1A1P6, SLC25A44, SFMBT1, MRPL58, ASAH2, SYPL2, CAB39L, NR1D2, MYOZ1,
GOLGA7, KRT75, MIOS, POMT1, NDUFB6, RMND5A, MUSTN1, EDARADD, CES1P1, LRRFIP1, ALG12, CKMT1A, PGGT1B, SLC36A2, NRBP2, EML2, FGD4, KRT9, CRNN, HAP1, ENAH, PSMA6, MFRP, TGM5, G6PC1,
TNNC2, MIA3, LY6D, KRT34, KIF7, FBXO40, ASXL2, TEAD1, PLIN4, UBE3B, VSTM1, HMGN1, FBLIM1, ZNF540, USP29, POU3F1, RPS27L, RP2, ZNF107, RBBP8, JADE2, ZC4H2, ZBTB45, ZNF480, QRICH1,
KDM3A, ZDHHC15, DNM1L, CHD1L, FANCI, DDX24, RYBP, THAP7, FOXRED2, MTPAP, TRIM7, LUC7L3, RABEP1, SYVN1, ZCCHC7, TRIML1, SRPK1, ZNF254, NIPSNAP2, ZFYVE21, GLI4, PJA2, MKRN2, MCOLN3, SBF2,
ZNF101, CISD2, BBX, ZCCHC9, TAB2, ZNF112, PDP2, PHF19, ZNF875, ZNF479, SIN3B, MIS18BP1, FHL3, CHURC1, ZNF8, POLR1A, RNF2, LIG4, MARCHF10, DPH1, ARFGAP1, NAA50, RNF123, YAF2, DNAJC16,
TPSB2, GTF2H1, CPSF3, PTGR3, SP140, USP2, PIP4P1, GPR108, CBX3, ASH2L, ZNF592, ZSCAN9, TNRC6A, RIMS3, STAMBP, RXFP2, DGKA, EDA2R, TP53I11, MORC4, PRDM13, RNF166, RPAP2, TLL1, ZNF653,
CBLB, RNF217, WRN, ZNF132, ZNF582, BDP1, SLC38A2, RNF182, ZSWIM5, GATAD2B, KRT6B, ZNF517, ZNF250, CHST7, NFAM1, PTPN2, ASXL1, ZBTB42, IPO7, UBAP1, PART1, SPOP, DGKI, AJUBA, FUT8,
GPATCH8, NSD3, PHC1, TCF15, TCHP, ZFP37, ZNF205, ZNF552, RPA3, KRT31, TFB2M, DNAI4, ZC3H7A, TASOR2, ZNF597, MAS1, PHF23, ZNF396, ZC3H10, RCE1, UNC13B, ZNF385B, ZNF446, NDUFS6, CILP2,
SGPL1, RDH13, SOX18, CKMT1B, LRRFIP2, BTD, TNNI1, PROX2, FRG1, DPY30, PAGE1, RBPMS, SIK3, KCTD5, POTEI, RALGAPA1, SIVA1, YME1L1, ACT, TEAD2, FLVCR2, CHM, PDK4, BPNT2, DEPTOR,
POTEF, FBXO22, TIPIN, MCF2L, PTPN9, VGLL1, BTNL2, SCAF8, UBA5, TCTN3, CHD1, HOXC12, ARNT, NAA10, COQ9, LTBR, CARNS1, GK, PRKAB2, GLYAT, SLC45A3, CELA2A, SELENBP1, CHST14, IK,
IRX5, PRKCD, SERF1A, SERF1B, CLPS, KRT84, CLTRN, DHTKD1, ACOT2, NTRK1, CDC5L, KRT16, SMTNL1, LMO4, C16orf82, GAS2, LOXL1, SLC2A12, FIG4, DKK4, MOGAT3, HRC, RCCD1, SLC2A11, DNER,
RCN1, CPSF4, TMEM135, STYX, FKTN, PSME1, TAFAZZIN, GGN, ATP6AP2, UQCRC1, PPP1R15B, PHKA1, ISM2, KLK5, LDHAL6B, MTMR4, PRELP, SLC35C1, RGN, HSF2BP, CBX1, LSM12, BIRC7, SOS2, TNP2,
RBM22, ZBTB21, ZNF746, ZNF622, WDR46, IL2RG, RALY, ZNF689, CRIPAK, PRPF3, ZSCAN31, TRIM5, INTS12, CDC23, ZNF264, RNF167, UBE2J2, RNF19B, SNAPC2, BDH1, BTG3, XRCC1, HOXD4, HNRNPF, FAIM2,
SLC25A3, GTF3C1, VCPIP1, CBLL2, USP15, ACTG2, TET2, LETM2, LGR4, SYTL3, MEX3B, RNF148, OR4C6, BHLHE40, PCCA, PLK1, CNPY4, KAT14, ZKSCAN4, LEPROTL1, ZBTB3, ADAP1, ALKBH1, BAP1, LIMCH1,
RNF39, CXXC4, KDM1B, FUCA1, NOAZFP, SUCLA2, ZKSCAN5, PARL, HK3, RAD52, XRN1, RNF111, MLPH, CNNM1, ZAR1, TUFM, ACSM2A, MOGAT2, SLC9A7, GATAD1, HELZ, ZMYND8, ZNF252P, BIRC6, ZNF234,
CUL9, FBXW8, RND2, RGPD1, PDZRN4, DSEL, SNRNP27, FGD3, RUBCNL, RHBDL1, SERGEF, FRA10AC1, TRIM39, CYP1A1, RIT2, SCNM1, RINL, ZMYND19, THAP11, COP1, DDHD1, CPT2, CASZ1, PEX13, CSNK2A1,
ZBED4, TRIM3, PEX3, CENPL, NDUFA9, DISC1, SGSM2, GPT2, SLC24A5, SLC35A1, PHF20L1, VGLL3, SETD7, SOBP, UROC1, SESN3, SLC25A17, PPP1R7, PKNOX1, ZNF445, PSMB1, ABCB4, UFM1, IARS2, TPSAB1,
THAP12, ELOA, COL15A1, CBFA2T2, LRMDA, MBIP, TRIM13, SNCG, TRIM16, PARVA, MOGAT1, PHF10, PGAP1, GBX1, SMAD5-AS1, TIGD1, PRDM12, RNF138, HOOK2, TGFBR3, OLFML3, DCLRE1C, SMYD1, SAC3D1, NTPCR,
SUN3, LY86, TRIM54, SLC20A1, SMARCE1, ZCRB1, BCAP29, ZNF14, ZNF251, SRSF3, COX15, NUAK2, ZBED3, RHOV, SERPINA3, GSDMD, CHAF1A, BAZ2A, ZIM3, LRPPRC, DDIAS, BAIAP3, SPCS3, ZBTB24, TRIM41,
ZBTB8A, MIR133B, MKNK1, RFC3, RBM4B, NME3, KLHL7, ZNF345, NME4, PYCR2, MRPS21, SMAD1, ZNF284, TRIM29, MAP3K14, CCP110, SNAP25, SRXN1, MXD1, POU3F2, HOMEZ, RAD51, AFF3, PYCR3, TAS2R50,
SPEF2, RNF5, FNBP1, ABHD2, DLGAP1, RTP3, POLD1, SRFBP1, TRUB1, TMEM185A, NFYA, RFC4, MCF2, U2AF1, REM1, GTF2IRD2, CLCN4, RBMY1F, CIDEB, COQ2, FGGY, TRERF1, PPP1R11, VSX1, ARL3,
NAP1L4, RBM6, DDX21, RO60, SLC38A4, PRDM10, INHBC, SEPHS1, ZDBF2, IER2, KCMF1, HDAC7, PIM1, ZACN, AMBP, ZFAND3, TTC4, HINFP, TIMM23, HHEX, IFI30, PCF11, RAB33B, DTX3L, ZNF324,
CMAHP, PLLP, SRRT, TIMM8A, RMDN2, ASAP3, HLA-F, HCG4P11, RGPD5, RGPD6, RNF24, SDHA, CDC7, NUP98, CDA, WDFY1, NACC1, PYGO1, NKX2-2, SYT15, MYL9, KCTD15, SPACA5, PRICKLE1, ZNF536,
TMEM11, ACADVL, TRIM4, EIF3B, RCN2, EP400, MORC3, COX6C, TRIM11, SUPT16H, DNAJC6, NEDD8, DDX20, SKP2, DPH5, EDAR, LTA4H, DNAJC19, SAMD8, BRAP, CRIP2, OR6C3, CNOT6L, PLEKHG5, COX11,
PXMP4, MIER1, CFAP90, RNF152, ZDHHC13, PCGF5, XRCC4, ZNF451, RAD50, YPEL1, CREBL2, WBP11, UPF1, DEFB105B, RNASE1, RASSF9, RAB1A, ZNF197, PCSK2, MLST8, THAP5, TSFM, TCF20, WDFY3, NR2F6,
HM13, EDF1, SNCAIP, STRN3, PHAX, SHARPIN, FEZ1, FRG2B, ITGB1, CCNY, PDCD2, CCNC, ZNF830, ZNF304, BBS1, GPT, PYGO2, ATP5MC3, CT47A9, ANO7L1, HMG20A, ADAMTS20, ACVR1C, RAB38, RNF26,
UNC13A, HEBP1, BEAN1, RPL3, SH3RF2, PCDH7, YPEL3, ASXL3, OTUB1, PCDH9, CKLF, POLD3, MRC1, AKAP11, KRT6A, ZGLP1, PPP1R10, SMS, MDM4, S100A10, EIF2S3, FAF2, HACL2, RAB9A, NHLH2,
STAM, HIRA, UBA1, LEPROT, EGOT, DYNLL2, DUT, ATF2, PAK1IP1, MNS1, RAB17, CCNT1, KCNV1, PRPF19, FANCC, PCDH17, WLS, PRKD3, OLFM4, COX4I2, ATP1B2, PI16, XIRP2, ZDHHC21, HIPK3,
ITLN1, CDC20, AGO2, KDM5B, PTPRQ, SYMPK, WDR77, IGHA1, SH2D3C, WIPI2, ERV3-1, TRIM6-TRIM34, TRIM34, HSD17B4, DUSP5, GRAMD4, RFPL1, MICAL1, BTBD1, CCNB1, COPS3, KIRREL3, ARL2, JARID2, KRAS,
EME1, PPRC1, FES, RFC1, MAGEE1, KMT2B, P2RX3, MIIP, AGFG2, SEC61A1, KCNIP1, MAGEB4, CLIC2, VIPR1, BRF1, ERG, AGPAT3, SDHD, H2AX, MBD3L2, LRP12, VKORC1, HHIP, GIT2, YWHAB,
LAPTM4B, ENDOU, NEFL, OBSCN, PEX11B, HLA-DPB1, CDK1, CCNK, RNF128, TERT, HIP1R, PTK2, KRTAP11-1, RPS27A, ARF6, BMPER, ZMIZ2, XIRP1, PABPC1, RBMY1J, AKAP8L, CYP27A1, BTBD2, FIZ1, ACP7,
RSPO4, KCTD1, MED29, RHOU, KMT5A, LRWD1, FRY, TCEA2, PPIE, TERF2IP, NUP214, TBPL1, LCE3B, MCM6, APLP1, RBM39, TMPRSS11D, TBXAS1, ZNF267, TRAIP, RPL36, RNF146, AKR7A2, TAOK3, DMRTA2,
FBXO45, ECE2, ST13, INMT, PFKP, DRAP1, NR2E3, DPF1, CDCA2, PNISR, CHIA, ADH6, FOXJ3, API5, CACNA1C, MARCHF2, LNX2, ACTA2, TYROBP, TICAM2, SLC35B1, ARTN, TLE3, NNT, LAMA3,
ADIPOQ, CELF1, PHPT1, ANP32A, DPM1, KCTD7, VEZT, WT1-AS, AGO1, ARFGAP3, PCDH20, FAM120C, TSHZ1, LRRK2, PRSS58, ME1, CAND1, YARS1, KRT81, H1-3, MEGF9, DNAJA1, EIF4ENIF1, AGK, C4A,
GPR107, FOXE3, SSR3, STAU1, ARHGAP15, C1GALT1C1, VEPH1, SERPINA9, RFC2, PSG5, RAD54L2, FBXO2, RPL31, PRKD2, KCNIP3, MINK1, PGM2L1, LDLRAD4, ALOX15B, SCO2, CTXN1, MRRF, PCDH10, LTBP4, MSTO1,
TRIB1, PAPOLB, RCN3, ARFGEF1, NRAS, GNMT, GCLC, CKAP5, ME3, SAP30BP, NBPF10, KARS1, GSTO1, NECTIN1, LGI1, FGG, ADAM23, SPDEF, HEXB, GPR31, NETO2, SMPD1, TLL2, CYP1A2, CDON,
SPX, TAT, KANK1, SLIT2, TNFRSF4, NFE2L1, FOXRED1, TERF1, FYRD1, NSL1, TTK, AURKAIP1, UQCC1, GNB3, FANCB, MX1, TLE4, HES4, MTX1, GNPDA2, CBY1, ZFTA, CD109, FAHD1, MLNR,
SPAG8, FZD10, SIGLEC15, MIR107, LPIN1, CHMP2A, GOLGB1, NDUFAB1, ADAM19, RRAGB, SPRY4, SPIC, DBT, PPP1R3C, TAC4, HERC2, XYLT1, SELENOW, SNF8, ESPN, ISM1, REPS2, FGF20, TFB1M, TAS1R1,
MGMT, PTGR1, EXOC6B, COL14A1, GCOM1, BAG5, NR1I2, TMEM18, PFDN4, SLC2A5, SULF1, HTR2C, SEPSECS, HNF1A, SARNP, FABP6, VPS33B, EPHX1, TNFRSF19, DUOXA1, NANP, NFIB, THTPA, REG3G, WIPF3,
OR10K1, FOXE1, BHLHE41, NFIA, HSPA12B, INHBB, ALPI, VAPA, OPN4, RELCH, LY6E, C9, FLOT2, BIN3, COL16A1, SLC25A11, GCSH, PLA2G7, SCUBE3, TTPA, GPNMB, TRPC5, SAR1A, OBSL1, SLC45A2,
DCSTAMP, SEMA4A, TIMP4, COX6A1, SQLE, CHUK, RHOA, A2M, GML, ADAM28, CNTN1, SEPTIN1, DYNC2I2, BHMT, PTGES2, LXN, RAB35, NNMT, ACOT12, EEF2K, SLC3A1, ECM1, TSKS, ELF3, USF1,
MTCH2, SESN1, DMRT2, SLFN12, ACP2, UNC45A, INTS11, CTSF, DIS3L2, ZNF77, MPG, HSD17B1, MIR181C, PTPN7, MYCL, DMRT3, RARRES2, APOA5, HES1, RIN3, PARN, HPS3, SLC20A2, DEPP1, DACH2,
ATP5F1A, TPR, PON3, RXYLT1, GLRA2, GCK, PSMA2, EPHA1, C1QTNF9, SRP72, STING1, TP53INP1, FABP9, TSPAN2, EGFL6, ETFDH, TESMIN, ALDH4A1, NAT9, MIPEP, ATP6V0A2, GYPC, NMUR2, CEP104, PTPRR,
GIPC2, SLC30A1, ADD1, DEFB4A, DOCK8, SCGB1D1, CLU, DVL2, PLXNA2, IQUB, HAL, ACSM3, MBD1, CFAP74, DSE, MED19, RPL8, SIRT3, MAP2K7, ACTN2, PBRM1, PRPSAP1, ST7, RPL13A, UGT1A8,
POLDIP3, USP39, CYP2U1, B4GALT5, MX2, DMP1, RWDD3, HUWE1, SH2B1, CYP3A4, ITGA6, EYA3, LHX1, FBXW7, HNRNPDL, PRPF6, SYTL4, ANKRD27, NUP62, THEM4, VIT, LAMC2, WNT2, MYLIP, RPS28,
TSHB, SAG, CELSR3, TXLNG, ERCC3, PERP, OPN3, GLG1, NEBL, PEX26, AATF, MARK2, PSMB4, IL1R1, SEPTIN5, BAG6, S100P, PHACTR3, SRP14, NXNL1, NANOS3, SLC39A7, ASCC3, LIG1, IRX6,
ME2, UBR2, DLG3, CBX8, PRDM8, NFRKB, SLC25A10, CD8B2, DNAJC7, KLHL20, PRG1, IER3, TYRL, ACTR1A, FLAD1, NPTXR, MPHOSPH9, ZPBP2, CSRP2, NPM1, SNTA1, PSMC6, NSMF, FAM131C, DLG4,
CDK9, CRKL, MEX3D, USP4, PI3, ABCA4, GRAP2, RPS9, CCDC8, SLC39A5, LAMB2, HNRNPC, MOAP1, KCTD12, JDP2, PPM1B, PSG2, RANGAP1, SAFB, GEMIN7, NANOS2, MNAT1, ANAPC1, ADRB3, USF2,
MAPK9, GFUS, WEE1, SPSB4, KIT, SCARF1, CILK1, OGG1, DNAAF11, ALKBH2, UBP1, NOTO, ARHGEF18, PEX5L, PRP4K, FARSA, MAPK15, GSTA5, GRB10, NUTF2, CFI, SORBS3, FANCE, UGT1A7, CASP7,
PHRF1, UGT1A10, SF1, NFYC, TLK1, UGT1A5, MAST4, SLC22A5, UGT1A4, RBM25, ANGPTL4, LOXL2, ILKAP, MICALL2, TOM1, ASH1L, SPTBN2, TIMM17A, SPPL3, ERC1, PANX3, HOMER2, FKBP11, GOLPH3, SULT1A2,
DHDH, UGT1A9, UCMA, PGM2, DUSP3, OPCML, CHERP, RAD23B, TRIP11, PCK2, WRAP73, PCK1, IQGAP1, PKMYT1, LIPM, TCTN1, HMGN2, TCTN2, DPYSL5, NT5C2, PAPPA2, SELENOM, UGT1A1, PURB, TMC6,
LGR5, UFL1, NKX6-2, NEK1, TGFBI, CREB3L3, TRPC1, ABCD3, TBL1X, TXLNB, NDUFAF1, MXD4, UGT1A3, GCLM, TNNC1, B4GALT7, LCMT2, SEC23IP, ANO1, TCF7L1, RABGGTA, ACOT1, GSS, NPR3, OR5K1,
RRAGC, LRRC4C, CNTN6, S100A12, SNX19, IGLV3-10, GLO1, MKKS, POLK, CDSN, GPR68, TMEFF2, DTX1, DCXR, ZMYND10, SNAP23, SNRNP40, MUC1, CAV2, F2RL3, GAMT, DSG4, CHRM4, FKBP4, NPY2R,
APOA4, TBL1Y, KRT14, RBM20, ROBO3, ADGRL4, BRINP3, SLC22A8, USP20, ALPK3, PPCS, AARS1, SS18L1, PLXND1, CNDP1, RACK1, NRIP1, CAPN1, CYTL1, CTSG, ACP6, NTM, C1orf174, RBFOX2, ILF3,
G6PC3, APOL3, ATAD3A, LTBP3, EBF4, INPP5K, DSCR8, PPP1R1A, DOT1L, NADSYN1, RELN, NR1D1, DUOX2, LTBP2, PPM1K, PRDX5, TANC1, DUOX1, OLR1, TWF1, SERPINB8, CACNG4, MBL2, DNAJB4, ACTN4,
CTNS, KIF17, KRTAP1-3, SF3B3, MIEN1, PLOD2, PRDX3, ESD, CACNB1, PIGR, PRKCA, KCNJ12, LONP1, KRTAP1-1, TLK2, ARHGAP6, SPTBN1, DUSP4, AK2, HEATR6, SPHK1, BRI3BP, NLRP3, OVGP1, CNRIP1,
UBL5, TRPM8, ENTPD2, NCF4, TRAPPC10, PPP2R5B, CSGALNACT2, ANKRD37, C1QTNF1, SMAD9, S100A11, TMEM259, EPB41, PPFIBP2, HRK, KCNC4, CMYA5, SMARCAL1, C1orf167, PEF1, CASP10, CTXN2, NRM, P2RX1, EYA1,
SGK3, RETNLB, ARL13B, TFDP3, CATSPER4, USP1, CYP2B6, SPTLC2, CINP, VANGL2, TCIRG1, SMAD5, MRGPRX1, CACTIN, P2RX2, PFKFB2, SLC39A8, LAMP1, CCL7, NEK3, SEPHS2, CRELD2, RABGAP1, SBK1, SLC39A14,
GIPC1, HPS6, DSP, LITAF, SLC10A2, ESM1, MMP16, NUDT21, TAOK1, SLC17A7, KCNQ4, RRS1, DHCR24, SLC1A6, KLK6, TIMELESS, SI, TBK1, RBKS, CCN3, NUDT2, CLEC4D, IGLV1-47, SNCB, PAH,
CYP11B1, FBXO44, B4GALNT3, TDG, RXFP1, TMEM200C, GNAL, TMEM200A, POR, MAP2K1, C1D, MYO6, CAMK1D, SLC1A1, TUB, SLC17A6, KCNN4, PSMD13, FYB1, MGLL, OR6B2, SCGB2A1, SERPINB3, PPIF, CHSY3,
ATP10A, MYLK3, IL4I1, EED, ADAMTS17, NCOR2, RCC2, PAXBP1, NPEPPS, SLC13A4, LGALS3BP, CAMK2B, KCNRG, PIRT, PDGFD, PLEK2, PKD1P6, ATG4B, ITM2A, PPIB, UNCX, CLEC2D, PGP, MT1H, CDC73,
MYPN, PFDN5, SMOC2, SRI, GCM1, RALB, PTPRJ, CLDN18, MOGS, SULT2B1, KEAP1, CMKLR1, RNGTT, DGAT2, SSBP3, SYTL5, ADAMTSL2, DPYSL2, NUPR1, KRT10, COIL, PRKX, CPT1A, SRRM1, PGM5,
TAAR8, INSIG1, WNT3, MKNK2, POU6F2, SENP3, HTR1B, CARM1, SRCAP, CUX1, EPHA5, VPS29, MYL4, NHERF2, PRKACA, PGD, MTRR, FCER1A, DNASE1, CD82, RPS6KA5, RGS12, PIN4, KSR1, TNK1,
OPLAH, DEFA4, PDIA3, PRTG, PSAP, NUDT9, HFM1, SATB1, C1QA, DENR, PCDH8, MARCHF8, WDR1, MVD, APOL2, CXCL3, NKRF, PAF1, MKS1, ART5, ECE1, P4HTM, SLC16A7, GPHA2, TPP2,
NPB, MT1F, DHODH, PSMC3, OSTC, IFITM2, ATP1A2, SNTB2, GCAT, ACADL, USP33, ASIC2, WSB1, COX5B, LRRC25, KLK4, AGRN, GBX2, THOP1, PSG3, VPS35, KPNA3, ADAM9, DFFB, SESN2,
CERS5, SNTB1, PCDH11Y, CAP1, NCF1, ART1, ADAM17, JPT2, ATP13A1, FBXW10B, FZD5, PDLIM3, RORA, ELOVL2, C3orf18, CSH1, WFS1, TYMP, MTAP, RAMP1, PTGFRN, TPO, ESRRA, CLK1, SLMAP,
ATF7, EMC3, MALL, ENC1, CAPZB, LOXL3, PCDH11X, AFG2A, SLC3A2, GNA12, PDGFRB, AK3, DEFB1, TPTE, TUBB2B, HOXA1, ABRA, EMCN, ZNF503, NCDN, DYNC1LI2, GADD45G, DBI, ABCB6, ARHGEF9,
IGFALS, CXCR2, LRSAM1, CAPRIN2, NAALADL1, PRNT, ANXA8, NEUROD1, TTC34, SCG5, SUPT6H, AMBN, MTX3, TMOD3, ALCAM, CSH2, PLCL1, SEMA6C, MATN2, DLD, SGSM3, GSTK1, PLAA, FTMT, ACP1,
CRYM, ACAA2, RCC1, PSME2, NOB1, MYO5A, CD47, FSHR, TCOF1, ALAS1, ATP5PO, CCL3L1, OAF, ELF2, CCNG1, SEMA4D, CELF4, CRYZ, ARPP19, SLC5A11, ABHD16A, GJA4, POMP, VDAC3, CERT1,
APEX2, HOXC4, ROCK1P1, APBB1, LYPD2, NIT1, ORC4, SLC34A2, ANGPTL1, COL13A1, XYLT2, HDC, ZNF512B, PDE3B, SLC7A5, OIT3, S100A4, SELPLG, ITGA7, SERPINA6, PNKP, PDC, TUBGCP4, HMGA1, SUB1,
DLK1, JPT1, FBP2, CERS1, PRLR, GPC2, EIF3K, SLC18A3, MICA, MIXL1, EIF2B1, PCSK1, CHST3, MANBA, SDS, PDIA6, DRG2, CADM1, SSBP1, NAV2, CISH, ACSBG1, KRT3, PSG1, LINC01551,
ATAD3C, CR2, ENOX2, CGA, DCC, HDAC5, HOXA2, DEDD, ARHGAP9, MUC3A

Gene list: limb
1. One of the projecting paired appendages (as wings) of an animal body used especially for movement and grasping but sometimes modified into sensory or sexual organs. 2. A leg or arm of a human being. (BRENDA Tissue and Enzyme Source Ontology, BTO_0001492)
